# cholestasis

Organism: Homo sapiens
Source: Enrichr library OMIM Expanded
Set type: genes associated with a disease
Resource: http://www.omim.org/downloads

Genes (83):
ADRB2, PTK2, ATP8B1, STAT3, MEN1, PPP2CA, LHCGR, HNF1B, RELA, NCOR2, PLAG1, EP300, CEBPA, PTPN13, PTGIR, HDAC2, CTBP1, RGS18, DRD2, KPNA2, CSNK2A1, CDK1, HNF1A, JAK1, ADORA2A,
PRKACA, NR2F1, HSD3B7, GNAI2, VIL1, GNAS, TSHR, HSP90AA1, AHR, JAK2, HNF4A, IQGAP1, CXCR2, GIPC1, FOS, ADCY1, NFKB1, CREBBP, PTPRU, IGF1R, LHB, PTPRK, ARHGEF4, GNAQ, TSHB,
POU2F1, FUS, EGFR, PPARA, GTF2B, AKAP13, ADCY2, AXIN2, CTNNB1, CRHR1, OPRD1, DRD1, APC, SMAD1, THRA, ARNT, CCND1, CDX2, TFAP2A, BUB1, CGA, ADCY5, CAV3, PIK3R1, LCS1,
VIPR1, CSNK2A2, CREB1, HMGA2, CAV1, ABCB4, NHERF1, AIP
